Organism: Saccharomyces cerevisiae S288C
Source: Gene Ontology annotations
Aspect: molecular function
Evidence codes: IBA biological aspect of ancestor; IMP mutant phenotype

Genes annotated directly (2):
- RCN1 (Rcn1p): enables, IMP PMID:10887154; IBA
- CNB1 (calcineurin regulatory subunit B): enables, IBA

GO term: calcium-dependent protein serine/threonine phosphatase regulator activity
Binds to and modulates of the activity of the enzyme calcium-dependent protein serine/threonine phosphatase.
Identifier: GO:0008597
Parent terms: is a protein phosphatase regulator activity
